secondary prosencephalon
Mus musculus, Enrichr library Allen Brain Atlas

Set type: genes expressed above or below the brain average in a brain structure
Resource: http://www.brain-map.org/

Up-regulated or higher (301):
Abcd2 Abi2 Abl2 Ablim3 Acap2 Actn1 Acvr1c Acvr2b Adcy5 Adora2a Adrb1 Afap1l1 Alx3 Ambp Ankra2 Arf3 Arg2 Arhgap25 Arl15 Arpp19 Arpp21 Arx Atoh8 B3galt2 B3gnt2
Bcl11b Bcr Bmp1 Bmp3 C11ORF96 C16ORF91 C17ORF59 C8ORF46 Cacnb1 Cacng3 Cadm2 Camk1g Cav2 Ccdc86 Cckbr Ccl5 Ccng2 Ccnt1 Cd4 Cdc42ep3 Cdh12 Cdh9 Cdhr1 Cebpd Cebpe
Celf5 Cggbp1 Chmp1b Chrd Chrm1 Chrm4 Chrnd CLEC18B Cnksr2 Cnot7 Coch Cpa6 Cpne5 Creb3l4 Csmd1 CXORF56 Cyld Dcbld2 Dcx Ddn Dgkb Dkkl1 Dlgap3 Dlx6 Dock4
Dolpp1 Dpp4 Dpy19l1 Dr1 Drd1 Drd2 Dscaml1 Dtx4 Dusp14 Dusp6 Dyrk2 E2f3 Echdc2 Egln1 Egr1 Egr3 Enc1 Entpd1 Eomes Epha4 Exoc8 Extl1 Fam124a Fam131a Fam171a1
Fam184a Fat3 Fgf4 Fhl2 Figla Filip1 Filip1l Fosb Frzb Gcnt1 Gcnt2 Gipc1 Gng4 Gpd2 Gpr161 Gpr6 Gpr83 Gpr88 Gprin3 Grin2a Gsc2 Gsg1l Hs3st2 Ier5 Igfbp4
Il17ra Ing2 Inhba Iqgap2 Itgav Itpa Ivns1abp Kank3 Kcna4 Kcnb1 Kcnb2 Kcnh7 Kcnip2 Kcnj2 Kcnj4 Kcnk2 Kcnq5 Kdm3a KIAA1107 KIAA1211L KIAA1462 Klf10 Klf9 Klhdc1 Klhl2
Klk5 Klk9 Ksr1 Lct Lgr6 Limch1 Lingo3 Lpl Lrp4 Lrrk2 Ltk Map3k10 Mapk7 Mas1 Mboat2 Mef2c Hgf Mical1 Mmadhc Mmp17 Mn1 Mtmr12 Myl4 Nat14 Ncf2
Nectin3 Neurod6 Ngef Nlk Nmb Arc Nol4 Npas2 Nr4a1 Oip5 Osbpl8 Otop2 Otulinl Oxsm P4ha1 Padi3 Pak5 Pcdhb4 Pcdhgc5 Pclo Pde10a Pde1a Pde7b Pde8b Pdk1
Pdzrn3 Phactr1 Pitpnm2 Plcb1 Plekha2 Plk2 Ccn3 Plxna2 Plxnd1 Ppfibp1 Ppid Ppp1ca Prex1 Prickle1 Prpf39 Prr15l Psmc3 Ptk2b Ptprj R3hdm1 Rab44 Rarb Rasa2 Rasd2 Rasgef1c
Rasgrp2 Raver2 Rbm7 Rgs12 Rgs20 Rgs9 Ric8b Cck Rock2 Rps6ka5 Rragd Rtn4rl2 Rxrg Sall1 Satb2 Scube1 Septin8 Serpina9 Sidt1 Sipa1l1 Slc12a1 Slc16a8 Slc2a12 Slc35a4 Slc60a1
Slc9a2 Slc9a9 Smpd3 Smtnl1 Smyd5 Snai1 Sowaha Sp3 Sp8 Speg Spink8 Spry2 Srpx Sstr4 Stard3 Stard8 Stk26 Strn Syt16 Tbc1d30 Tbc1d8 Tbr1 Tfpi2 Thbs4 Thrb
Tiam2 Tle4 Tlnrd1 Tmem121b Tmem198 Tmem247 Tnfrsf8 Tnik Tnnc1 Top2b Trim11 Tspan5 Ttc9b Ubtd2 Usp46 Vipr1 Vopp1 Wnt10a Xkr7 Zbtb16 Zdhhc8 Zfp281 Zfp697 Zfp830 ZNF43
Zswim6

Down-regulated or lower (300):
A1bg Abat Abca2 Abcc2 Abhd10 Ache Acly Acss2 Acyp2 Adamts2 Adipor2 Agtr2 Akap12 Aldh1a1 Aldh1l1 Aldoc Amy2b Ank1 Ankrd24 Ankrd34b Ankrd55 Anln Antkmt Anxa5 Apc2
Apeh Apln Aqp4 Arhgap36 Arhgef40 Arl10 Arl2 Arrdc1 Asl Atp13a4 Atp1a2 Atp1a4 Atp5pf Auh Batf Bcan Bcap31 Bcat1 Bend6 Bex3 Blmh Btd C2cd2 Ca2 Cachd1
Cacna2d2 Calb2 Calcb Capn2 Carmil3 Cast Cct8 Cd81 Cd83 Cdr2 Cds2 Ciao1 Clcn5 Clcn6 Cldn11 Clgn Col11a1 Col15a1 Cpt1a Crebl2 Crlf2 Cryab Cstb Ctif Daam2
Ddt Dennd1b Dlst Dlx5 Dsg3 Dtd1 Ece2 Echs1 Edil3 Efemp2 Eif3f Eif5a2 Eml2 Endod1 Esrrg Esyt1 Etfa F2r Fa2h Fads6 FAM127A Fgfr1 Flt3 Fnbp1 Fnta
Fstl1 Fzd8 Gatm Gbx2 Gjb6 Gjc3 Gjd4 Gkap1 Glra1 Glra4 Gltp Glul Gpld1 Gpr137 Gpr37 Gprc5b Gtf2a1 Hcn2 Hcrtr1 Hdac8 Hdhd2 Higd1a Hjurp Hmga1 Hmx1
Hopx Hoxb8 Igdcc4 Igsf10 Ildr1 Insig1 Irx2 Itih3 Jkamp Kank4 Kat2b Kat5 Kcng4 Kctd9 KIAA0930 Kif5a Kif5b Klk6 Kndc1 Lamp1 Lamtor2 Ldlr Lhx1 Lhx5 Lpin1
Lrig1 Lrrc49 Lrsam1 Ltbp3 M6pr Mab21l1 Maged2 Map2k6 Map4k2 Mast1 Mastl Mgp Minar1 Mmel1 Mobp Mog Mrap2 Msto1 Mag Mtss1 Ndrg1 Ndrg2 Ndufa6 Ndufs8 Nefh
Nrf1 Nherf2 Nod1 Myc Nova1 Nr2f6 Nrbp1 Nsmaf Nxph4 Odf4 Oprl1 Optn Orc3 Osbpl9 P2rx5 P2rx6 Pacs2 Paip2b Pakap Panx2 Pdk3 Pgm1 Pigt Pip5kl1 Plcd1
Plcd4 Plekhh1 Plod1 Plp1 Pnpla6 Pnpo Podxl2 Pofut2 Polr2m Prdx1 Mbp Prkra Prr18 Prr5l Prrx2 Ptgds Ptpn18 Pvalb Pmp22 Qdpr Rab3il1 Rasgrp3 Rc3h1 Rdx Rec8
Resp18 Ret Rimkla Rit2 Rnf13 Rps24 S100a16 S100b Sacm1l Samhd1 Sc5d Sdr39u1 Selenop Sema4g Sema6d Septin4 SERPINB1 Sfn Sgpp2 Slbp Slc17a6 Slc29a1 Slc2a5 Slc36a4 Slc38a1
Slc39a14 Slc4a2 Slc4a9 Slc6a11 Slc6a9 Slc8a3 Sncg Snx22 Spag1 Sparc Srprb Ssr1 St8sia1 Stard9 Syt2 Tcf7l2 Tfpi Tjp3 Tmem106c Tmem63a Tnrc6a Tppp3 Tpra1 Trabd Traf5
Tsc22d3 Tsc22d4 Tspan6 Ttbk2 Ttc39a Ttyh2 Tulp4 Ubfd1 Ubl4a Ublcp1 Ubr4 Unc5b Usp8 Vamp1 Vegfb Vwf Wnt2b Wscd1 Yars1 Ywhaq Zdhhc20 Zfhx3 Zfhx4 Zfp423 Zfp521
